Organism: Homo sapiens
Source: DISEASES (Jensen lab), knowledge channel; confidence from 1 to 5

Genes annotated directly (1):
- FGD1 (FYVE, RhoGEF and PH domain containing 1): confidence 5, MedlinePlus

Term: X-linked Aarskog syndrome
A syndromic X-linked intellectual disability affects a person's height, muscles, skeleton, genitals, and appearance of the face.
Identifier: DOID:6683
Synonyms: Greig's syndrome
Parent terms: is a syndromic X-linked intellectual disability; is a X-linked recessive disease; is a Aarskog syndrome
